Gene set: pimobendan
Species: Homo sapiens
Database: Harmonizome dataset CTD Gene-Chemical Interactions
Link: http://ctdbase.org/detail.go?type=chem&acc=C041648
Set type: chemical
Association: gene-chemical associations by manual literature curation
Measurement: association by literature curation

Genes (7):
CYP1A2, TNF, IL1B, CYP3A4, KCNH2, IL6, NOS2
